Organism: Caenorhabditis elegans
Source: WormEnrichr library Coexpression Predicted GO Biological Process 2018
Set type: genes predicted for the term from their co-expression with genes already linked to it

Genes (150):
abt-2 abt-4 AC3.5 ace-2 adt-2 alh-8 alp-1 aman-3 asp-5 B0303.11 bar-1 bcat-1 bli-3 C01B10.3 C14H10.3 C18B2.5 C38H2.2 camt-1 catp-7 ccch-1 cebp-1 ceh-18 copa-1 copb-1 cpna-1
csq-1 ctsa-2 daf-12 deb-1 dlk-1 eat-17 egl-10 egl-4 egl-8 emb-9 epg-3 epg-5 eps-8 F54D1.6 fbl-1 fshr-1 gap-1 gba-1 gbf-1 gck-3 gcp-2.1 gcy-12 gcy-28 glna-1 glo-4
gly-5 gon-1 gon-2 got-1.2 gpd-2 gpd-3 gtl-1 haf-4 hda-4 hif-1 him-4 itr-1 K02F3.2 kcc-1 kcc-2 kin-2 klf-1 let-805 lev-11 lfe-2 lin-14 mans-2 mbl-1 mca-2 mca-3
men-1 mgl-2 mlc-1 mlt-7 mrp-1 mrp-2 mxl-3 myo-3 ncr-1 nep-2 nhl-1 nhx-4 nhx-8 nkb-1 nkb-3 nuo-5 pad-1 par-1 pat-12 pbo-4 pck-1 pcp-1 pcp-3 pde-6 pept-3
pgp-10 pgp-11 pgp-3 plc-1 pmt-1 pod-2 prdh-1 R07E3.1 R08F11.1 R11F4.1 rack-1 rbc-1 rig-6 saeg-1 sec-23 sma-10 sma-5 smp-2 snf-3 spl-3 swt-1 tank-1 tat-2 tax-6 tbc-14
tbc-17 tdo-2 tpa-1 trak-1 tub-2 twk-34 unc-116 unc-22 unc-52 unc-53 unc-54 unc-82 unc-89 vab-10 vab-19 vglu-2 vha-5 vha-6 vhp-1 Y41D4A.4 Y47G6A.5 Y70G10A.3 Y92H12A.2 ZC434.9 zipt-2.1

Gene set: ATP hydrolysis coupled proton transport (GO:0015991)
